Organism: Homo sapiens
Source: Enrichr library GO Biological Process 2026
Set type: genes annotated to a Gene Ontology biological process
Resource: http://www.geneontology.org/

Genes (248):
BMPR2, SINHCAF, B4GALT5, RPS6KA3, SMURF2, SMARCA4, CCDC18, ISL1, MIXL1, VHL, SERPINF2, GSK3B, TGFBR1, CORO1C, ELAPOR2, AURKA, PAXIP1, ACTL6A, PDGFB, MSTO1, WFDC2, CCN3, CCN1, CAMK2B, DLX1,
TMEM119, ZBTB16, PLD6, ALK, AMTN, FOXD1, SS18, FOXA2, RIF1, PRL, CTNNB1, NFATC3, PAX2, RBBP7, BASP1, RBM19, RBBP4, BMP1, SOX9, DPF3, HMCES, ZDHHC15, CDC20, AGO2, SIN3A,
GJA1, GDNF, SCX, NSRP1, OTX2, NEUROD4, BRD7, SOX8, TNF, ZP3, CORO1B, NEUROD1, BMP2, SHANK3, NEUROD2, XBP1, SMARCD2, TP53BP1, SAP30, KHDC3L, BMP7, PGAM5, DSG2, PADI6, APELA,
KMT5C, TAPT1, BICRA, ESRRB, SACK1A, SOX5, TET1, PSEN1, DLG5, ARID4A, DLX2, FBXO5, ACTB, TFRC, PA2G4, NLRP2, KRT10, TGFB1, OOEP, MIEF2, CXCL12, KMT5B, MCU, DDHD1, ARHGEF7,
NCOA1, KRT2, C1QBP, CAMK1, RREB1, POU4F2, SMARCB1, NCOA2, ACVR1B, SORL1, LPL, PINK1, PTN, SMARCC1, ZNF703, SUDS3, CPEB3, NLGN1, ACVR1, CCN6, NUMA1, ARID1B, BCL7A, SPIRE1, EDN3,
FGFR1, BMP4, INSR, DPF2, CXCR4, DVL2, CEBPB, FST, AR, MDK, REST, SMARCC2, BCL7C, DLG4, LEP, CCN5, CFL1, HSP90AB1, SMAD1, BRMS1L, DNM1L, GRIP1, ARID4B, LEF1, DVL1,
VEGFA, SAP130, LRP8, INSM1, LHX1, NLRP7, PBRM1, NEURL1, BRD9, BICRAL, SLC6A6, SMARCD3, PRKAA1, BCL7B, NCOA3, RTN4, FGF8, LLPH, VPS35, INS, MIEF1, RPS6KA1, MAD2L2, VIL1, SMARCD1,
SAP30L, BMP5, RALA, FMR1, NLRP5, SMARCA2, SRF, SHLD2, MAP3K13, HDAC2, UTP25, DPF1, ANAPC2, ING2, DAB2IP, BRMS1, ARID2, VLDLR, NR2C2, SHANK1, RALBP1, IRGM, SOX6, MUL1, PACSIN1,
ENPP2, ING1, SHLD1, FZD4, SMARCE1, SIRT6, PLCB1, ARID1A, BMPR1A, AGR2, TLE6, SRC, SHH, ZNF268, ODAPH, C21orf91, BMPR1B, MFF, DCN, ZBED3, BNIP3, RELN, SHLD3, MARCHF5, WT1,
MMRN2, PHF10, WNT5A, YME1L1, KDR, SIRT1, TRPM4, NRXN1, ACTL6B, FOXO6, COBL, OGT, APOE, PPARG, PPP1R13L, CCN4, TMEM79, HDAC1, DVL3, CCN2, PRKN, SYDE1, TNXB

Gene set: Positive Regulation of Developmental Process (GO:0051094)
